GO term: bicellular tight junction
Species: Gallus gallus
Database: Gene Ontology annotations
Description: An occluding cell-cell junction that is composed of a branching network of sealing strands that completely encircles the apical end of each cell in an epithelial sheet; the outer leaflets of the two interacting plasma membranes are seen to be tightly apposed where sealing strands are present. Each sealing strand is composed of a long row of transmembrane adhesion proteins embedded in each of the two interacting plasma membranes.
Identifier: GO:0005923
Synonyms: zonula occludens
Parent terms: is a tight junction; part of apical junction complex
Aspect: cellular component
Evidence codes: IBA biological aspect of ancestor; IDA direct assay; IEA electronic annotation; ISS sequence or structural similarity

Genes annotated directly (6):
- ACTN1 (actinin, alpha 1): located in, IDA (part of small intestine) PMID:6799520
- ANK3 (ankyrin 3): colocalizes with, IEA
- BVES (blood vessel epicardial substance): is active in, IBA | located in, IEA; ISS
- JAM3 (junctional adhesion molecule 3): colocalizes with, IEA | located in, IEA
- POPDC2 (popeye domain containing 2): is active in, IBA
- TBCD (tubulin folding cofactor D): located in, IEA; ISS

Genes annotated directly: located in, IEA (42):
A0A8V0Z084, A0A8V0ZXA3, APC, ARHGAP17, ASH1L, C1QTNF5, CCDC85C, CLDN1, CLDN12, CLDN18, CLDN3, CLMP, CTNNB1, CYTH1, DLG1, ECT2, ILDR1, ILDR2, JAM2, LIN7C, LOC121109863, MAGI1, MAGI3, MARVELD3, MICALL2,
MPP5, MPP7, OCLN, PARD3, PARD3B, PARD6A, PRKCZ, RAP2B, RAPGEF2, SH3BP1, STRN, UBN1, USP53, VAPA, WNK4, WWTR1, YAP1

Genes annotated directly: is active in, IBA | located in, IEA (35):
A0A8V0Y0H8 A0A8V0YC15 A0A8V0YYA8 A0A8V1AKK7 AMOT AMOTL1 AMOTL2 CDH5 CGN CGNL1 CLDN10 CLDN11 CLDN16 CLDN19 CLDN2 CLDN20 CLDN23 CLDN25 CLDN34 CLDN5 CLDN9 EPCAM FRMD4A FRMD4B IGSF5
LOC100858925 LOC427973 MARVELD2 MPDZ PATJ POF1B TJP1 TJP2 TJP3 TSTD1
